cellular detoxification of nitrogen compound
Schizosaccharomyces pombe, Gene Ontology annotations

Any cellular process that reduces or removes the toxicity of nitrogenous compounds which are dangerous or toxic. This includes the aerobic conversion of toxic compounds to harmless substances.

Identifier: GO:0070458
Synonyms: cellular detoxification of nitrogenous compound
Parent terms: is a detoxification of nitrogen compound; is a cellular detoxification; part of cellular response to stress
Aspect: biological process
Evidence codes: IC inferred by curator; IGI genetic interaction; ISO sequence orthology

Genes annotated directly (4):
- yhb1 (nitric oxide dioxygenase): involved in, IGI with fmd2 PMID:26645666
- fmd2 (glutathione-dependent formaldehyde dehydrogenase): involved in, IGI with yhb1 PMID:26645666
- SPOM_SPAC1002.07C (N-acetyltransferase Ats1): involved in, ISO
- atd3 (betaine-aldehyde dehydrogenase Atd3): involved in, IC
